Organism: Mus musculus
Source: miEAA, GO Annotations indirect mature

microRNAs (36):
mmu-miR-1a-3p, mmu-miR-129-1-3p, mmu-miR-362-5p, mmu-miR-136-5p, mmu-miR-143-3p, mmu-miR-741-3p, mmu-miR-17-5p, mmu-miR-30e-5p, mmu-miR-30c-5p, mmu-miR-23a-3p, mmu-miR-149-5p, mmu-miR-298-5p, mmu-miR-7b-5p, mmu-miR-3064-5p, mmu-miR-24-3p, mmu-miR-145a-5p, mmu-miR-30a-5p, mmu-miR-129-5p, mmu-miR-5125, mmu-miR-7a-1-3p, mmu-miR-7a-2-3p, mmu-miR-544-3p, mmu-miR-712-5p, mmu-miR-340-5p, mmu-miR-3098-3p,
mmu-miR-450b-5p, mmu-miR-1904, mmu-miR-301b-3p, mmu-miR-3085-3p, mmu-miR-129-2-3p, mmu-miR-1896, mmu-miR-15a-5p, mmu-miR-320-3p, mmu-miR-3110-5p, mmu-miR-483-5p, mmu-miR-124-3p

microRNA set: actin monomer binding (GO:0003785)
